# metalloendopeptidase activity

Organism: Candida tropicalis MYA-3404
Source: Gene Ontology annotations
Aspect: molecular function
Evidence codes: IEA electronic annotation

Catalysis of the hydrolysis of internal, alpha-peptide bonds in a polypeptide chain by a mechanism in which water acts as a nucleophile, one or two metal ions hold the water molecule in place, and charged amino acid side chains are ligands for the metal ions.

Genes annotated directly: enables, IEA (19):
- AFG3 (AAA family ATPase)
- AXL1 (Axl1p)
- CTRG_01134 (m-AAA protease subunit)
- CTRG_01763 (putative metalloprotease)
- CTRG_02123 (uncharacterized protein)
- CTRG_03003 (metalloendopeptidase)
- CTRG_03844 (uncharacterized protein)
- CTRG_03920 (metalloendopeptidase)
- CTRG_05122 (uncharacterized protein)
- CTRG_05138 (M48 family metallopeptidase)
- CTRG_05751 (uncharacterized protein)
- CTRG_06129 (ubiquinol--cytochrome-c reductase subunit)
- CYM1 (Cym1p)
- MAS1 (Mas1p)
- MAS2 (mitochondrial-processing protease subunit alpha)
- PRD1 (metalloendopeptidase)
- QCR2 (ubiquinol--cytochrome-c reductase subunit 2)
- STE23 (metalloendopeptidase)
- STE24 (zinc metalloprotease)

Identifier: GO:0004222
Parent terms: is a endopeptidase activity; is a metallopeptidase activity
